protein localization to mitotic actomyosin contractile ring
Saccharomyces cerevisiae S288C, Gene Ontology annotations

Any protein localization to actomyosin contractile ring that is involved in mitotic cytokinesis.

Identifier: GO:1904498
Synonyms: protein localisation to actomyosin contractile ring involved in cytokinesis after mitosis; protein localisation to actomyosin contractile ring involved in mitotic cytokinesis; protein localization to actomyosin contractile ring involved in cytokinesis after mitosis; protein localization to actomyosin contractile ring involved in mitotic cytokinesis
Parent terms: is a protein localization to actomyosin contractile ring; part of mitotic cytokinesis
Aspect: biological process
Evidence codes: IDA direct assay; IMP mutant phenotype

Genes annotated directly (2):
- BSP1 (Bsp1p): involved in, IMP (has input CAP1) PMID:38088874
- MYO1 (myosin 1): involved in, IDA (has input MLC2) PMID:15210731; IMP (has input HOF1) PMID:23468521
